# PIP2

Organism: Homo sapiens
Source: Harmonizome dataset DGIdb Drug Targets 2026
Set type: drug
Association: protein-drug associations by data aggregation and curation
Measurement: association by data aggregation

Genes (8):
- KCNJ9 (potassium inwardly rectifying channel subfamily J member 9)
- PLD2 (phospholipase D2)
- KCNJ5 (potassium inwardly rectifying channel subfamily J member 5)
- ITPR1 (inositol 1,4,5-trisphosphate receptor type 1)
- TRPM4 (transient receptor potential cation channel subfamily M member 4)
- TRPM2 (transient receptor potential cation channel subfamily M member 2)
- KCNQ4 (potassium voltage-gated channel subfamily Q member 4)
- KCNQ2 (potassium voltage-gated channel subfamily Q member 2)

Link: https://dgidb.org/results?searchType=drug&searchTerms=PIP2
